# ANKZF1 (ankyrin repeat and zinc finger peptidyl tRNA hydrolase 1)

Organism: Homo sapiens
Source: ChEA3, GTEx co-expression library
Content: the 300 genes whose expression follows the factor's most closely across GTEx samples

Co-expressed genes (300):
CXXC1, AP1G2, RAD51-AS1, ZNF767P, NEIL1, MUTYH, TOP3B, RHOT2, TUBGCP6, RAD9A, SNRNP70, PIDD1, DPH7, FCSK, NSUN5P1, FAM193B, RBM33, RBM10, CTC1, MRNIP, LEMD2, ZNF862, ZNF182, OGT, CCNL2,
WDR33, IRF3, HINFP, ZNF335, IDUA, PLA2G4B, SFI1, LINC01089, TSEN54, KMT5C, CLUHP3, ZNF276, TAFAZZIN, E4F1, PRPF39, GTF3C5, CLK2, PRR14, DDX39B, RBM5, GGA3, AFG3L1P, CLASRP, YJU2B, METTL17,
METTL3, KHDC4, ZNF133, PRPF3, LUC7L3, PPOX, CDK5RAP3, PCGF3, OSGEP, ZNF600, POLM, CNOT3, ABCC10, C1orf35, ZNF506, PNISR, WBP1, GGA2, AKAP17A, PMS2P3, KDM4C, TYK2, ATP13A1, PAN3, OFD1,
SETD5, ING5, ZNF692, LRRC45, MEN1, MDM4, UCKL1, GIGYF1, UNK, PRKRIP1, CHKB, ERCC5, USP3, ZFAND2B, EME2, ATG4B, XRCC3, ANKRD49, LENG8, ANAPC2, RBM39, UNKL, DDX56, MED23, TELO2,
TMEM259, HPS4, FAAP100, SPSB3, NPRL2, TRIM52, ZNF789, FNBP4, STX16, DMAP1, HAUS5, ZNF211, DDX17, RBCK1, VPS16, MARCHF9, MAU2, INTS6L, ZNF439, WDR59, GOLGA8A, PAXBP1, ARL2BP, EIF2B5, AKAP8L,
CRTC2, ZNF655, ZNF589, SDHAP1, IKBKB, CLK3, PRPF38B, XAB2, DIDO1, RPL32P3, ZNF266, ZNF841, SRSF5, RXRB, PAXIP1-DT, IP6K2, PNN, LIG1, MZF1, CENPT, DFFB, NKTR, FAM13A-AS1, NPIPB5, TRABD,
FBXL6, CCDC88B, ZNF33A, SPOUT1, RCE1, PHF12, AP4B1, RRP7BP, MCM3AP-AS1, RCAN3, PSMA3-AS1, RNF44, TEPSIN, KDM5C, E2F5, NUP85, CEP95, EDC4, STRAP, LY6G5B, MAML1, C10orf95-AS1, USP21, CROCC, SAFB2,
TNFRSF25, MTERF4, ULK3, AGAP6, SLC35E2B, ZBTB25, PRANCR, ARGLU1, UHRF2, AMT, SELENOO, SLC75A1, USP48, CREBZF, NADSYN1, CCDC57, SRRM2, D2HGDH, TIAL1, TIA1, SGSM3, TAF1C, SEC31B, JMJD7, LDLRAP1,
ZNF700, CENATAC, ARRDC1, DIP2A, MIGA2, TAF13, WASH2P, CDK3, EPB41, EMC7, SYNE4, CDAN1, CAPN10-DT, PTPN18, ATF6B, CIRBP, CELF1, NUTF2, SYTL1, PRKCZ-AS1, TMEM147-AS1, SAFB, PIP4P1, SSH3, TSC1,
ZNF493, POGZ, BTN2A2, OGFOD2, INTS11, RBM25, GAK, TUBGCP2, LUC7L, ZNF207, ACBD6, ZCCHC8, PAIP1, METTL25B, HEXD, TMEM175, TRIM11, ZNF250, NDOR1, MFSD8, SRRM1, INO80B, KDM4B, ADCK5, STRCP1,
SNHG1, SRSF1, MOGS, RGL2, RHEB, NUMA1, SDHAP2, SKIC2, PLXNB2, ZC3H11A, CPNE1, OSBPL2, ZNF76, TRMU, ZNF875, ZNF785, CAPN10, CUL9, HNRNPH1, SRSF11, ZNF7, MAPK8IP3, ZNF783, ING4, EZH1,
RSRP1, INTS4, NPEPL1, MHENCR, HSF4, PPP1R3E, MAMDC4, VPS28, ANKHD1, EXOC5, RASSF7, MAX, RRAGA, USP20, MRPL47, SLC35H1, CCNT2, PAN2, CDK10, CIAO3, ZNF37BP, ELOC, CPSF6, FCHSD1, ATAD3B
